fucose transmembrane transport
Rattus norvegicus, Gene Ontology annotations

The process in which fucose is transported across a lipid bilayer, from one side of a membrane to the other. Fucose is 6-deoxygalactose and has two enantiomers, D-fucose and L-fucose.

Identifier: GO:0015756
Parent terms: is a hexose transmembrane transport
Aspect: biological process
Evidence codes: IEA electronic annotation; ISO sequence orthology

Genes annotated directly (2):
- Slc2a1 (solute carrier family 2 member 1): involved in, IEA
- Slc5a3 (solute carrier family 5 member 3): involved in, ISO
